Experimental Autoimmune Myocarditis
Homo sapiens, Rat Genome Database disease ontology annotations

Experimental autoimmune myocarditis is a model of inflammatory heart disease and subsequent dilated cardiomyopathy (DCM). Inoculation with purified cardiac myosin combined with FREUND'S ADJUVANT triggers the disease in rats and mice.

Identifier: DOID:9002311
Synonyms: EAM
Parent terms: is a autoimmune myocarditis; is a Animal Disease Models
Evidence codes: IDA direct assay; ISO sequence orthology

Genes annotated directly (29):
- KCNA5 (potassium voltage-gated channel subfamily A member 5): ISO PMID:15306225
- IL1RN (interleukin 1 receptor antagonist): treatment, ISO PMID:15795329
- CAMP (cathelicidin antimicrobial peptide): disease progression, ISO PMID:23867818
- CCL2 (C-C motif chemokine ligand 2): disease progression, ISO PMID:11472393
- CASP8 (caspase 8): treatment, ISO PMID:23833961
- RPS6 (ribosomal protein S6): ISO PMID:22014063
- RORC (RAR related orphan receptor C): severity, ISO PMID:28892130
- REG3A (regenerating family member 3 alpha): ISO PMID:18774541
- SIRT1 (sirtuin 1): treatment, ISO PMID:17322642
- FGL2 (fibrinogen like 2): severity, ISO PMID:28892130
- CD28 (CD28 molecule): severity, ISO PMID:8759765 | treatment, ISO PMID:19907173
- ICAM1 (intercellular adhesion molecule 1): treatment, ISO PMID:11701617
- AGER (advanced glycosylation end-product specific receptor): ISO PMID:24599045
- CAV1 (caveolin 1): ISO PMID:17060028
- CD40 (CD40 molecule): treatment, ISO PMID:25297507
- HMGB1 (high mobility group box 1): ISO PMID:24599045
- IL10 (interleukin 10): treatment, ISO PMID:19907173
- CASP3 (caspase 3): treatment, ISO PMID:23833961; ISO PMID:28903333
- MYH6 (myosin heavy chain 6): IDA PMID:10199887
- ADIPOQ (adiponectin, C1Q and collagen domain containing): ISO PMID:23674516
- HSPA5 (heat shock protein family A (Hsp70) member 5): treatment, ISO PMID:21927577
- HAMP (hepcidin antimicrobial peptide): ISO PMID:19615879
- CASP9 (caspase 9): treatment, ISO PMID:23833961
- CAV2 (caveolin 2): ISO PMID:17060028
- GRK2 (G protein-coupled receptor kinase 2): treatment, ISO PMID:30024944
- PPARG (peroxisome proliferator activated receptor gamma): ISO PMID:15167281
- FOXP3 (forkhead box P3): severity, ISO PMID:28892130 | treatment, ISO PMID:19907173
- IL6 (interleukin 6): treatment, ISO PMID:26339812
- IL13 (interleukin 13): treatment, ISO PMID:15902684
